Organism: Homo sapiens
Source: TransmiR v3, ChIP-seq

Level 1: binding at a predicted promoter (28):
hsa-mir-4258, hsa-mir-8078, hsa-mir-6825, hsa-mir-4521, hsa-mir-12136, hsa-mir-6752, hsa-mir-5696, hsa-mir-1843, hsa-mir-6779, hsa-mir-3678, hsa-mir-760, hsa-mir-1255b-2, hsa-mir-4757, hsa-mir-10401, hsa-mir-7976, hsa-mir-4795, hsa-mir-6796, hsa-mir-3661, hsa-mir-4530, hsa-mir-3648-1, hsa-mir-4477a, hsa-mir-6724-3, hsa-mir-4638, hsa-mir-5571, hsa-mir-6724-1,
hsa-mir-6129, hsa-mir-5194, hsa-mir-4751

Level 2: binding at a promoter supported by high-throughput data (27):
hsa-mir-151a hsa-mir-5094 hsa-mir-1289-1 hsa-mir-762 hsa-mir-3153 hsa-mir-1180 hsa-mir-3199-2 hsa-mir-4644 hsa-mir-3912 hsa-mir-5009 hsa-mir-3122 hsa-mir-8077 hsa-mir-6804 hsa-mir-548o-2 hsa-mir-6719 hsa-mir-6803 hsa-mir-3662 hsa-mir-641 hsa-mir-6802 hsa-mir-6766 hsa-mir-3610 hsa-mir-626 hsa-mir-4485 hsa-mir-3198-2 hsa-mir-6823
hsa-mir-4738 hsa-mir-2909

Transcription factor: TBL1Y (transducin beta like 1 Y-linked)
